Set: regulation of canonical Wnt signaling pathway
Species: Danio rerio
Database: FishEnrichr library Phenotype GeneRIF Predicted zscore
Set type: genes predicted for the term from their co-expression with genes already linked to it

Genes (66):
ajuba, akt2, alcamb, amotl2a, arf1, bms1, boc, cdk2, cdt1, ctcf, ctnna1, ddx39ab, dld, dlx3b, dtl, dvl2, elavl1a, ephb4b, esco2, etv4, fbl, fgf3, fgfr1a, fzd7a, fzd7b,
gpc4, gspt1l, hcfc1a, hdac1, hells, id1, ism1, krt8, lamb1a, lfng, metap2b, ncaph, nog1, nucleolin, panx1a, pard6gb, pes1, prim1, pwp2h, rac1a, rarab, rbmx, ror2, ruvbl2, ryk,
sae1, selenoh, sfrp1a, smad5, smarca4a, smo, smyd5, snai1a, snu13b, ssrp1a, ttk, vangl2, wls, yap1, ybx1, znf503
